# ABI5 (AT2G36270)

Organism: Arabidopsis thaliana
Source: AGRIS AtRegNet

Confirmed direct targets, PMID 27095403 (1):
AT3G02480

Unconfirmed direct targets, activated, PMID 12000684 (1):
EM1
